GO term: alpha-2C adrenergic receptor binding
Species: Mus musculus
Database: Gene Ontology annotations
Description: Binding to an alpha-2C adrenergic receptor.
Identifier: GO:0031696
Parent terms: is a adrenergic receptor binding
Aspect: molecular function
Evidence codes: IBA biological aspect of ancestor; IEA electronic annotation; ISO sequence orthology

Genes annotated directly (2):
- Adra2a (adrenergic receptor, alpha 2a): enables, IEA; ISO
- Aplp1 (amyloid beta precursor like protein 1): enables, IBA; IEA; ISO
